CIC (capicua transcriptional repressor)
Homo sapiens, ChEA3 tissue library, endocrine glands

Content: genes co-expressed with the factor in samples of this tissue

Co-expressed genes (300):
TAOK2, INTS1, NCOR2, MEF2D, CNOT12, RAB11FIP3, PRR12, ATN1, SETD1B, NFIC, TMEM259, RXRA, PRRC2A, FBRS, INPPL1, PPP1R12C, TLE5, BAHCC1, PIP5K1C, MINK1, CSNK1G2, ZNF768, HDAC7, MXD4, ATP13A1,
AGAP3, GSDMD, AKT1, STAT6, ZC3H7B, ENGASE, NBEAL2, ZER1, ZNF865, ABTB1, SHC2, ZDHHC8, CDC42BPB, CHD3, RAI1, NSMF, SLC12A4, PLXNB2, LZTR1, ZBTB4, SPTBN4, ZMIZ2, SH3GLB2, SRCAP, SGSM2,
EIF3C, FKBP8, TNRC18, LAMA5, GGT7, PICK1, GAK, ULK1, PRR14, CBX7, ZNF512B, ANO8, PPP6R1, ZBTB7B, DAB2IP, PPP6R2, SNPH, MIB2, SORBS3, CCDC9, PXN, HIP1R, JADE2, PHF2, TMEM129,
GAA, MLLT6, KIFC2, ZNF219, PI4KA, LEMD2, PKD1P1, SCAF1, ABCA3, FGF17, CLASRP, U2AF2, MAP3K11, INO80E, NPIPA1, USP35, ZNF513, PEX5, LMTK1, SUPT5H, CTDSP2, TAF15, EML3, ADGRL1, SH2B1,
BCL2L2, TFE3, KMT2D, PCBP4, PIGQ, CDIPT, TNS2, SLC16A8, CYB561, OGFR, CLCN7, ZNF784, FLII, USF2, TAF1C, NUMA1, CASKIN2, CSNK1D, IQCE, GLYR1, RGP1, ZFPM1, WDR6, ZNF837, CEP170B,
DGKQ, C1QTNF1, LAMB2, HSF4, ZNF775, KMT2B, PRRC2B, N4BP3, RTEL1, ZC3H4, RUSF1, BRSK2, FLOT1, TAF6L, HIRIP3, PBX2, AKAP8L, IL17RC, AC138969.4, UBTF, PRPF40B, MARK2, PDE4A, ATXN7L3, TSC2,
MLLT1, SNRNP70, PPP2R5B, SACK1H, SLC38A10, RERE, DNAJB2, LRCH4, POLRMT, CTIF, PDCD6IP, TATDN2, UPF1, ABCA7, ADD1, FHIP2B, CLSTN3, MYO1C, EXOC7, EFS, SEPTIN9, SRRM2, PARP3, NDST1, RNPEPL1,
TBKBP1, NOXA1, RING1, ARAP1, MFSD6, ACAP3, GIT1, TRIM26, ADGRB1, CTBP1, NHSL3, GNL1, TTC7A, PNPLA7, CPLANE2, ZNF467, STK25, BEGAIN, GSE1, PRKCSH, PRKRIP1, PLCB3, MICALL2, USP20, GMIP,
TSPOAP1, GPT, SHKBP1, PFKL, B4GALNT3, TBC1D9B, DVL3, KIF1C, SDF4, SMG6, TAB1, CEP131, PKN1, ANAPC2, LLGL2, ARHGEF11, FBXL19, SCRIB, CENPB, DENND4B, ABHD16B, VPS39, RP11-1212A22.1, PLD2, ZNF142,
DAG1, DLG5, DCTN1, EEIG1, TMEM255B, NFE2L1, RP11-958N24.1, TNFSF12, PARP10, DVL1, MAPK13, ACTR1B, LRRC4B, SCMH1, TEX261, CALCOCO1, PKD1, PPP1R26, PTPN23, PHC1P1, CCDC61, RHOT2, GRK2, CTSZ, ABCA2,
ACADVL, MEGF8, ZNF598, TNK2, EPN3, THRA, RIPOR1, DDR1, HDAC5, SEC14L1, GRIK5, HNRNPA0, MRTFA, RIPK1, MAP3K6, SLC12A7, CNOT3, ABL1, UNK, HDAC10, RP5-1187M17.10, FBXW5, SART1, RBM15B, NAGA,
FYCO1, IFT140, VANGL2, LRP5, LARP1, ENTPD6, ABHD8, FBXO44, AXIN1, CUEDC1, VPS26B, SRRT, CABIN1, ELMO3, SYNGAP1, TRIM8, IQSEC2, ARVCF, DDX54, CSRP1, PEX6, ARF3, RIN3, NINL, LYNX1
